# folate reductase activity

Organism: Homo sapiens
Source: Gene Ontology annotations
Aspect: molecular function
Evidence codes: TAS traceable author statement

Catalysis of the reaction: 7,8-dihydrofolate + NADP+ = folate + NADPH + H+.

Genes annotated directly (1):
- DHFR2 (dihydrofolate reductase 2): enables, TAS

Identifier: GO:0033560
Parent terms: is a oxidoreductase activity, acting on the CH-NH group of donors, NAD or NADP as acceptor
